Organism: Caenorhabditis elegans
Source: WormEnrichr library Coexpression Predicted GO Molecular Function 2018
Set type: genes predicted for the term from their co-expression with genes already linked to it

Genes (86):
- aakb-2 (Association with the SNF1 complex (ASC) domain-containing protein)
- acl-12 (Putative 1-acyl-sn-glycerol-3-phosphate acyltransferase acl-12)
- aco-2 (putative aconitate hydratase, mitochondrial)
- alh-13 (Glutamate 5-kinase)
- best-15 (Bestrophin homolog 15)
- C31E10.1 (pseudo)
- cca-1 (Voltage-dependent T-type calcium channel subunit alpha)
- cept-2 (diacylglycerol cholinephosphotransferase)
- cest-26 (Carboxylic ester hydrolase)
- clip-1 (CAP-Gly domain-containing linker protein 1 homolog)
- cmtr-1 (Cap-specific mRNA (nucleoside-2'-O-)-methyltransferase 1)
- ctsa-1.1 (Serine carboxypeptidase ctsa-1.1)
- cyp-34A5 (CYtochrome P450 family)
- cyp-34A8 (CYtochrome P450 family)
- cyp-34A9 (CYtochrome P450 family)
- daf-2 (Insulin-like receptor subunit beta;Protein kinase domain-containing protein;receptor protein-tyrosine kinase)
- daf-8 (Smad protein daf-8)
- F10G7.10 (E3 ubiquitin-protein ligase)
- F11F1.1 (DUF148 domain-containing protein;SXP/RAL-2 family protein Ani s 5-like cation-binding domain-containing protein)
- F47E1.2 (Solute carrier organic anion transporter family member)
- fat-6 (Delta(9)-fatty-acid desaturase fat-6)
- gad-3 (putative aldehyde oxidase gad-3)
- gcp-2.1 (Glutamate carboxypeptidase 2 homolog)
- gem-1 (MFS domain-containing protein)
- glna-1 (glutaminase)
- gly-2 (Alpha-1,6-mannosylglycoprotein 6-beta-N-acetylglucosaminyltransferase)
- gon-2 (LSDAT_euk domain-containing protein;Transient receptor potential channel)
- H03A11.2 (NLPC_P60 domain-containing protein)
- hgap-2 (Ral GTPase-activating protein subunit alpha/beta N-terminal domain-containing protein;Rap-GAP domain-containing protein)
- hipr-1 (Huntington interacting protein related 1)
- hpo-11 (Protein kinase domain-containing protein)
- itr-1 (Inositol 1,4,5-trisphosphate receptor itr-1)
- kcc-2 (K+/Cl-Cotransporter)
- kdin-1 (KAP NTPase domain-containing protein)
- klp-4 (Kinesin motor domain-containing protein)
- let-23 (Receptor tyrosine-protein kinase let-23;receptor protein-tyrosine kinase)
- lgmn-1 (legumain)
- lrk-1 (Leucine-rich repeat serine/threonine-protein kinase 1)
- lrp-1 (Low-density lipoprotein receptor-related protein)
- marc-6 (RING-type E3 ubiquitin transferase)
- mca-3 (Calcium-transporting ATPase)
- mdt-15 (Mediator of RNA polymerase II transcription subunit 15)
- mgl-2 (G-protein coupled receptors family 3 profile domain-containing protein)
- mrp-5 (Multidrug resistance-associated protein 5)
- mrp-6 (Multidrug resistance-associated protein lethal(2)03659)
- nhx-4 (Sodium/hydrogen exchanger)
- par-4 (Serine/threonine-protein kinase par-4)
- pck-2 (Phosphoenolpyruvate carboxykinase)
- pde-1 (Phosphodiesterase;putative 3',5'-cyclic phosphodiesterase pde-1)
- pek-1 (Eukaryotic translation initiation factor 2-alpha kinase pek-1)
- pept-2 (Peptide transporter family 2)
- pept-3 (Peptide transporter 3)
- pezo-1 (Piezo-type mechanosensitive ion channel component 1)
- pgp-11 (P-GlycoProtein related)
- pifk-1A (1-phosphatidylinositol 4-kinase;PhosphoInositide Four Kinase (PI-4 Kinase))
- pitr-3 (Phosphate transporter)
- plc-1 (1-phosphatidylinositol 4,5-bisphosphate phosphodiesterase epsilon-1;Phosphoinositide phospholipase C)
- plx-1 (Sema domain-containing protein)
- ppk-3 (1-phosphatidylinositol-3-phosphate 5-kinase)
- R08F11.1 (Glycosyl-hydrolase family 116 catalytic region domain-containing protein;Non-lysosomal glucosylceramidase)
- rpm-1 (E3 ubiquitin-protein ligase rpm-1)
- sma-10 (Leucine-rich repeats and immunoglobulin-like domains protein sma-10)
- smg-1 (Serine/threonine-protein kinase smg-1)
- spl-3 (sphinganine-1-phosphate aldolase)
- ssl-1 (Helicase ssl-1)
- str-261 (Serpentine receptor class r-10)
- tbc-14 (TBC1 domain family member 15)
- tbh-1 (Tyramine beta-hydroxylase)
- tcer-1 (Transcription elongation regulator 1;WW domain-containing protein)
- tom-1 (Lethal giant larvae homologue 2 domain-containing protein;V-SNARE coiled-coil homology domain-containing protein)
- tps-1 (Alpha,alpha-trehalose-phosphate synthase)
- tps-2 (Alpha,alpha-trehalose-phosphate synthase;Trehalose-6-phosphate phosphatase C-terminal domain-containing protein)
- ubc-8 (UBC core domain-containing protein)
- ubr-4 (UBR-type domain-containing protein)
- ugt-23 (UDP-glucuronosyltransferase)
- ugt-3 (glucuronosyltransferase)
- ugt-41 (glucuronosyltransferase)
- unc-116 (Kinesin heavy chain)
- unc-16 (JNK-interacting protein)
- unc-32 (V-type proton ATPase 116 kDa subunit a 1)
- unc-73 (CRAL-TRIO domain-containing protein;DH domain-containing protein;Rho guanine nucleotide exchange factor 26;Triple functional domain protein)
- uso-1 (Uso1_p115_head domain-containing protein)
- ver-3 (Tyrosine-protein kinase receptor ver-3)
- vglu-3 (putative vesicular glutamate transporter vglu-3)
- Y4C6B.2 (Amino acid transporter transmembrane domain-containing protein)
- ZK1290.5 (putative oxidoreductase ZK1290.5)

Set: hexosaminidase activity (GO:0015929)
